Organism: Macaca mulatta
Source: Gene Ontology annotations
Aspect: cellular component
Evidence codes: IEA electronic annotation

Genes annotated directly (3):
- CERK (ceramide kinase): is active in, IEA
- ARF1 (ADP ribosylation factor 1): is active in, IEA
- PI4KB (phosphatidylinositol 4-kinase beta): is active in, IEA

GO term: cytoplasmic side of trans-Golgi network membrane
The leaflet of the trans-Golgi network membrane that faces the cytoplasm, including any protein embedded in, attached to, or peripherally associated with it. This is the site of interaction where cytoplasmic proteins interact with proteins involved in vesicle formation and targeting.
Identifier: GO:0160281
Synonyms: cytoplasmic face of trans-Golgi network membrane; cytoplasmic leaflet of trans-Golgi network membrane; cytoplasmic side of trans-Golgi network
Parent terms: is a cytoplasmic side of membrane; part of trans-Golgi network membrane
